Organism: Xenopus laevis
Source: Gene Ontology annotations
Aspect: biological process
Evidence codes: ISS sequence or structural similarity

Genes annotated directly (1):
- jagn1.L (jagunal homolog 1 L homeolog): acts upstream of or within, ISS

GO term: defense response to fungus
Reactions triggered in response to the presence of a fungus that act to protect the cell or organism.
Identifier: GO:0050832
Synonyms: defence response to fungi; defence response to fungus; defense response to fungi
Parent terms: is a defense response; is a response to fungus
